Trisalicylate-Choline Action Pathway
Mus musculus, PathWhiz, Enrichment Map gene sets

Identifier: PW000680
Note: members projected from human orthologs

Genes (28):
- Cbr1 (carbonyl reductase 1)
- Akr1c18 (aldo-keto reductase family 1, member C18)
- Cyp4f18 (cytochrome P450, family 4, subfamily f, polypeptide 18)
- Alox12b (arachidonate 12-lipoxygenase, 12R type)
- Ptgis (prostaglandin I2 (prostacyclin) synthase)
- Cyp2b10 (cytochrome P450, family 2, subfamily b, polypeptide 10)
- Cyp4f15 (cytochrome P450, family 4, subfamily f, polypeptide 15)
- Prxl2b (peroxiredoxin like 2B)
- Cyp2u1 (cytochrome P450, family 2, subfamily u, polypeptide 1)
- Lta4h (leukotriene A4 hydrolase)
- Ephx2 (epoxide hydrolase 2, cytoplasmic)
- Cyp4a32 (cytochrome P450, family 4, subfamily a, polypeptide 32)
- Cyp2j6 (cytochrome P450, family 2, subfamily j, polypeptide 6)
- Alox8 (arachidonate 8-lipoxygenase)
- Cyp2c65 (cytochrome P450, family 2, subfamily c, polypeptide 65)
- Alox15 (arachidonate 15-lipoxygenase)
- Gpx1 (glutathione peroxidase 1)
- Ptgs2 (prostaglandin-endoperoxide synthase 2)
- Ggt1 (gamma-glutamyltransferase 1)
- Alox5 (arachidonate 5-lipoxygenase)
- Tbxas1 (thromboxane A synthase 1, platelet)
- Alox12 (arachidonate 12-lipoxygenase)
- Ptgds (prostaglandin D2 synthase (brain))
- Cyp2e1 (cytochrome P450, family 2, subfamily e, polypeptide 1)
- Ltc4s (leukotriene C4 synthase)
- Ptges (prostaglandin E synthase)
- Cyp4f17 (cytochrome P450, family 4, subfamily f, polypeptide 17)
- Ptgs1 (prostaglandin-endoperoxide synthase 1)
